Organism: Homo sapiens
Source: singleCellBase
Tissue: Decidua

Markers, PMID 33300223 (2):
- DEFB1 (defensin beta 1)
- PAEP (progestagen associated endometrial protein)

Cell type: Endometrial cells, Decidua
Papers: Single-cell RNA sequencing reveals heterogeneity and differential expression of decidual tissues during the peripartum period
